Organism: Mus musculus
Source: MSigDB 2026.2.Mm, GO biological process

Members (566):
A2m, Aars2, Abhd17a, Abhd8, Acod1, Adam8, Adar, Adcy7, Aim2, Akirin2, Akt1, Alpk1, Ankrd17, Ap1g1, Ap3b1, Apoe, App, Appl1, Appl2, Arf6, Arg1, Armh3, Arrb2, Atat1, Atg12,
Atg5, Aurkb, Banf1, Bcl10, Becn1, Bid, Bpifb1, Brcc3, Brcc3dc, Btk, C1qbp, C1qtnf4, C3, Cactin, Cadm1, Calhm6, Card9, Casp1, Casp4, Casp6, Casp8, Casr, Cav1, Ccdc134, Ccdc92,
Ccr1, Cd14, Cd160, Cd226, Cd274, Cd300a, Cd300c, Cd300c2, Cd300e, Cd300ld3, Cd300lf, Cd36, Cd74, Cd86, Cd96, Cdc37, Ceacam1, Cep63, Cfh, Cfhr4, Cfi, Cfp, Cgas, Chuk, Clec12b,
Clec2d, Clec4e, Clec4n, Clec7a, Clnk, Clpb, Cmtm7, Cnot7, Cpt1a, Cptp, Crk, Crtam, Csnk1a1, Cul5, Cyba, Dab2ip, Dcst1, Ddx39a, Ddx3x, Ddx41, Ddx56, Ddx60, Dhx33, Dhx35, Dhx58,
Dhx9, Dnaja3, Dpp4, Dpp8, Dpp9, Drd2, Dtx4, Dusp10, Ecsit, Egfr, Eif2ak2, Eif4e2, Elp6, Enpp3, Epg5, Erbin, Ereg, Esr1, F2rl1, Fadd, Fam118b, Fam120a, Fam3a, Fbxl2, Fcna,
Fcnb, Ffar2, Fgr, Fosl1, Fpr2, Frk, Gbp2, Gbp2b, Gbp3, Gbp5, Gbp7, Gdi1, Gfer, Gfi1, Gigyf2, Gimap3, Gimap5, Gkn2, Gm12610, Gm6377, Gnas, Gpatch3, Gpr108, Gps2, Gramd4,
Grb2, Grn, Gsdmd, Gusb, H2-M3, H60b, Havcr2, Hcfc2, Hdac6, Herc6, Hexim1, Hmgb1, Hmgb2, Hpx, Hsp90aa1, Hsp90b1, Hspa1a, Hspa1b, Hspa8, Hspd1, Ifi203, Ifi204, Ifi205, Ifi206, Ifi207,
Ifi208, Ifi209, Ifi211, Ifi213, Ifi214, Ifi35, Ifih1, Igf2, Igtp, Ikbip, Ikbke, Il12a, Il12b, Il18rap, Il21, Inava, Inpp5d, Ins1, Ins2, Ipo5, Irak1, Irak2, Irak3, Irak4, Irf1,
Irf2, Irf3, Irf4, Irf5, Irf7, Irgm1, Irgm2, Isg15, Itch, Kat2a, Kat5, Kcnj8, Kcnk13, Kcnk6, Klrb1, Klrb1a, Klrb1b, Klrb1c, Klrb1f, Klrc1, Klrc2, Klrc3, Klrd1, Klre1, Klri1,
Klri2, Klrk1, Lacc1, Lag3, Lamp1, Lamp2, Lats1, Lats2, Lbp, Lep, Letmd1, Lgals9, Lgr4, Lrch4, Lrp8, Lrrc14, Lrrc19, Lrrfip2, Lsm14a, Ltf, Ly96, Lyar, Lyn, Lyplal1, Map2k3,
Map2k6, Map3k20, Map3k7, Mapk11, Mapk14, Mapk8, Mapkapk2, Mapkapk3, Marchf5, Mark4, Masp1, Masp2, Matr3, Mavs, Mbl2, Mcoln1, Med1, Mefv, Mettl3, Mfhas1, Mif, Mmp12, Mmp2, Mndal, Msr1,
Mtor, Mul1, Myd88, Myo1f, N4bp1, Nagk, Naglu, Ncf1, Nectin2, Nectin4, Nek7, Nek9, Nfe2l2, Nfkbia, Nfkbil1, Nfkbiz, Ninj1, Nlrc3, Nlrc4, Nlrc5, Nlrp10, Nlrp1a, Nlrp1b, Nlrp3, Nlrp4a,
Nlrp4b, Nlrp4c, Nlrp4e, Nlrp4f, Nlrp6, Nlrx1, Nmi, Nod1, Nod2, Nono, Nop53, Nploc4, Nr1d1, Nr1h3, Nr1h4, Oas1a, Oas1c, Oas1d, Oas1e, Oas1f, Oas1h, Oas3, Oasl1, Ogt, Or6a2,
Otop1, Otud4, Otulin, P2rx7, Parp1, Parp14, Parp9, Pcbp2, Pdpk1, Peli1, Peli2, Peli3, Pepd, Phb1, Phb2, Pik3ap1, Pik3c3, Pik3r1, Pik3r6, Pikfyve, Pim1, Pja2, Pla2g5, Plcg2, Pld3,
Pld4, Plscr1, Plscr2, Polr3b, Polr3c, Polr3d, Polr3f, Polr3g, Pparg, Ppp2ca, Ppp3cb, Ppp6c, Ppt1, Pqbp1, Prkce, Prkd1, Prkdc, Prmt5, Pspc1, Ptgs2os, Ptpn2, Ptpn22, Ptpn6, Ptprs, Pum1,
Pum2, Pvr, Pycard, Rab11fip2, Rab13, Rab7b, Raet1e, Ralb, Ranbp2, Rasgrp1, Rasgrp4, Rbm14, Rbm47, Reg3g, Rela, Rftn1, Rictor, Rigi, Riok3, Ripk2, Rnf115, Rnf125, Rnf135, Rnf144a, Rnf170,
Rnf185, Rnf220, Rnf34, Rnf39, Rnf7, Rps19, Rps6ka3, Rsad2, Rtn4, S100a14, S100a8, S100a9, Samhd1, Sarm1, Scimp, Sec14l1, Serpinb1a, Serpinb9, Serpinb9b, Serpinb9c, Serpinb9d, Serpinb9e, Serpinb9f, Serpinb9g, Serpinb9h,
Serping1, Sfn, Sfpq, Sh2d1a, Sh2d1b1, Sh2d1b2, Sin3a, Sirt2, Slamf6, Slamf8, Slc15a2, Slc15a3, Slc15a4, Slc19a1, Slc46a2, Smad6, Smim30, Smpdl3a, Smpdl3b, Smurf1, Smurf2, Spi1, Spsb3, Sqstm1, Src,
Srebf1, Stat2, Stat5a, Stat5b, Steep1, Sting1, Stmp1, Susd4, Syk, Tab1, Tap1, Tap2, Tarbp2, Tasl, Tax1bp1, Tbk1, Tgfb1, Ticam1, Ticam2, Tifa, Tifab, Tigit, Tirap, Tkfc, Tlr1,
Tlr11, Tlr12, Tlr13, Tlr2, Tlr3, Tlr4, Tlr5, Tlr6, Tlr7, Tlr8, Tlr9, Tmem126a, Tnf, Tnfaip3, Tnip1, Tnip2, Tnip3, Tomm70a, Traf3, Traf3ip3, Traf6, Trafd1, Trem2, Trem3, Treml4,
Trex1, Tril, Trim10, Trim11, Trim12c, Trim15, Trim21, Trim25, Trim3, Trim30a, Trim30c, Trim30d, Trim31, Trim32, Trim41, Trim5, Trim56, Trim6, Trim62, Trim65, Trim69, Tspan6, Ttll12, Txk, Tyro3,
Tyrobp, Ube2k, Ubqln1, Ufd1, Ufl1, Ulbp1, Unc93b1, Usp15, Usp17le, Usp18, Usp27x, Usp29, Usp38, Usp50, Vav1, Vsig4, Washc4, Wdfy1, Wnt5a, Xcl1, Xiap, Xpnpep1, Xrcc5, Xrcc6, Ythdf2,
Ythdf3, Ywhae, Ywhaz, Zbp1, Zc3hav1, Zcchc3, Zdhhc1, Zdhhc12, Zdhhc18, Zdhhc3, Zdhhc4, Zdhhc5, Zdhhc9, Znfx1, Znrf1, Znrf4

Gene list: GOBP_REGULATION_OF_INNATE_IMMUNE_RESPONSE
regulation of innate immune response
Exact source: GO:0045088
